Organism: Caenorhabditis elegans
Source: Alliance of Genome Resources disease annotations
Evidence codes: IEA electronic annotation

Associated genes (35):
- asp-15 (Peptidase A1 domain-containing protein): marker via orthology, IEA based on Ren (Rno)
- acn-1 (Inactive angiotensin-converting enzyme-related protein): implicated via orthology, IEA based on Ace (Rno)
- asp-4 (Aspartic protease 4): marker via orthology, IEA based on Ren (Rno)
- gpx-3 (Glutathione peroxidase 3): marker via orthology, IEA based on GPX1 (Hsa)
- srp-6 (Serpin domain-containing protein): marker via orthology, IEA based on Agt (Rno)
- ctl-3 (Catalase): marker via orthology, IEA based on CAT (Hsa)
- sbp-1 (Processed sterol regulatory element binding protein sbp-1): marker via orthology, IEA based on Srebf2 (Rno)
- ensh-1 (Fibrinogen C-terminal domain-containing protein): marker via orthology, IEA based on Angpt1 (Rno), Angpt2 (Rno) | implicated via orthology, IEA based on Angpt2 (Rno)
- acsd-1 (2-amino-3-carboxymuconate-6-semialdehyde decarboxylase): implicated via orthology, IEA based on Acmsd (Rno)
- srp-7 (Serpin domain-containing protein): marker via orthology, IEA based on Agt (Rno)
- scav-5 (SCAVenger receptor (CD36 family) related): marker via orthology, IEA based on Cd36 (Rno)
- asp-7 (Peptidase A1 domain-containing protein): marker via orthology, IEA based on Ren (Rno)
- srp-2 (Serpin domain-containing protein): marker via orthology, IEA based on Agt (Rno)
- lrp-1 (Low-density lipoprotein receptor-related protein): marker via orthology, IEA based on Lrp2 (Rno)
- lam-1 (Laminin subunit beta-1): implicated via orthology, IEA based on Lamb2 (Mmu)
- asp-17 (Aspartic protease 17): marker via orthology, IEA based on Ren (Rno)
- strl-1 (START domain-containing protein;Steroidogenic acute regulatory-like protein 1): marker via orthology, IEA based on Star (Rno)
- xdh-1 (xanthine dehydrogenase): marker via orthology, IEA based on Xdh (Rno)
- scav-6 (SCAVenger receptor (CD36 family) related): marker via orthology, IEA based on Cd36 (Rno)
- scav-4 (SCAVenger receptor (CD36 family) related): marker via orthology, IEA based on Cd36 (Rno)
- arx-2 (Actin-related protein 2): marker via orthology, IEA based on Actr2 (Rno)
- srp-8 (Serpin domain-containing protein): marker via orthology, IEA based on Agt (Rno)
- gad-3 (putative aldehyde oxidase gad-3): marker via orthology, IEA based on Xdh (Rno)
- zmp-5 (Peptidase metallopeptidase domain-containing protein): marker via orthology, IEA based on Mmp2 (Rno)
- elt-1 (GATA-type domain-containing protein;Transcription factor elt-1): implicated via orthology, IEA based on GATA3 (Hsa)
- ctl-2 (Peroxisomal catalase 1): marker via orthology, IEA based on CAT (Hsa)
- scav-1 (SCAVenger receptor (CD36 family) related): marker via orthology, IEA based on Cd36 (Rno)
- ifa-1 (Intermediate filament protein A;Intermediate filament protein ifa-1): marker via orthology, IEA based on Vim (Rno)
- ifa-3 (Intermediate filament protein ifa-3): marker via orthology, IEA based on Vim (Rno)
- cyp-44A1 (putative cytochrome P450 CYP44): implicated via orthology, IEA based on Cyp27b1 (Rno)
- syg-2 (Nephrin;Synaptogenesis protein syg-2): marker via orthology, IEA based on Nphs1 (Rno)
- ctl-1 (Catalase-2): marker via orthology, IEA based on CAT (Hsa)
- F15E6.6 (Xanthine dehydrogenase): marker via orthology, IEA based on Xdh (Rno)
- pak-1 (Serine/threonine-protein kinase pak-1): marker via orthology, IEA based on Pak2 (Rno)
- scav-3 (Sensory neuron membrane protein 2): marker via orthology, IEA based on Cd36 (Rno)

Further genes annotated to more specific terms (95):
- cpl-1 (Cathepsin L-like)
- F46A8.4 (Galectin)
- clc-5 (Clc-like protein 5)
- W03F8.4 (EKC/KEOPS complex subunit TPRKB)
- C27C7.5 (Galectin)
- nex-2 (Annexin)
- F49F1.10 (Galectin)
- vab-19 (ANK_REP_REGION domain-containing protein)
- sma-2 (Dwarfin sma-2;MH2 domain-containing protein)
- asic-2 (Degenerin-like protein asic-2)
- spl-2 (sphinganine-1-phosphate aldolase)
- nep-11 (Neprilysin-11)
- pcaf-1 (histone acetyltransferase)
- irk-3 (IRK_C domain-containing protein;Inward rectifier potassium channel C-terminal domain-containing protein)
- T02G5.7 (Acetyl-CoA C-acetyltransferase)
- magi-1 (Guanylate kinase;Membrane-associated guanylate kinase, WW and PDZ domain-containing protein 2;PDZ domain-containing protein)
- mec-2 (Band 7 domain-containing protein;Mechanosensory protein 2)
- npp-3 (Nuclear Pore complex Protein)
- sto-1 (Band 7 domain-containing protein;Stomatin-1)
- paf-2 (Platelet-activating factor acetylhydrolase homolog 2)
- cdh-4 (Cadherin-4)
- tns-1 (Tensin homolog)
- coq-6 (Ubiquinone biosynthesis monooxygenase COQ6, mitochondrial)
- Y71H2AM.1 (N(6)-L-threonylcarbamoyladenine synthase)
- gpx-4 (Glutathione peroxidase)
- basl-1 (Aromatic-L-amino-acid decarboxylase)
- plc-1 (1-phosphatidylinositol 4,5-bisphosphate phosphodiesterase epsilon-1;Phosphoinositide phospholipase C)
- Y55F3BR.2 (BPTI/Kunitz inhibitor domain-containing protein;EB domain-containing protein)
- nep-10 (NEPrilysin metallopeptidase family)
- gpx-1 (Glutathione peroxidase 1)
- coq-2 (4-hydroxybenzoate polyprenyltransferase, mitochondrial)
- rme-6 (Receptor-mediated endocytosis protein 6)
- mlt-11 (Papilin)
- daam-1 (FH2 domain-containing protein)
- bas-1 (Aromatic-L-amino-acid decarboxylase)
- sta-1 (Signal transducer and activator of transcription 1)
- npp-5 (Nuclear pore complex protein 5)
- mec-10 (Degenerin mec-10)
- mboa-1 (O-acyltransferase)
- del-4 (Amiloride-sensitive sodium channel)
- syg-1 (Ig-like domain-containing protein;Synaptogenesis protein syg-1)
- F49F1.9 (Galectin)
- mboa-2 (O-acyltransferase;diacylglycerol O-acyltransferase)
- coq-8 (Atypical kinase coq-8, mitochondrial)
- kat-1 (Acetyl-CoA acetyltransferase homolog, mitochondrial)
- unc-105 (Degenerin-like protein unc-105)
- tbc-9 (Rab-GAP TBC domain-containing protein)
- npp-6 (NUP160 middle TPR domain-containing protein)
- deg-1 (Degenerin deg-1)
- asic-1 (Degenerin-like protein asic-1)
- sto-5 (Band 7 domain-containing protein)
- npp-15 (Nuclear pore complex protein 15)
- sto-2 (Stomatin-2)
- F46A8.8 (Galectin)
- acl-6 (Phospholipid/glycerol acyltransferase domain-containing protein;putative glycerol-3-phosphate acyltransferase, mitochondrial)
- F52C12.6 (Protein kinase domain-containing protein;non-specific serine/threonine protein kinase)
- dyc-1 (Dystrophin-like protein 1)
- sto-3 (Stomatin-3)
- F46A8.5 (Galectin)
- mec-4 (Degenerin mec-4)
- del-1 (Amiloride-sensitive sodium channel subunit alpha;Degenerin del-1)
- gpx-5 (Glutathione peroxidase)
- nep-23 (NEPrilysin metallopeptidase family)
- gldi-2 (EGF-like domain-containing protein)
- F02D8.4 (Peptidase M14 domain-containing protein)
- gsnl-1 (Gelsolin-like protein 1)
- T18D3.9 (Mitochondrial inner membrane protein Mpv17)
- tag-290 (BPTI/Kunitz inhibitor domain-containing protein)
- itsn-1 (Intersectin-1;SH3 domain-containing protein)
- spl-1 (Sphingosine-1-phosphate lyase)
- cdap-2 (SH3 domain-containing protein)
- F49F1.18 (Galectin)
- smrc-1 (SWI/SNF-related matrix-associated actin-dependent regulator of chromatin subfamily A-like protein 1 homolog)
- wdr-4 (tRNA (guanine-N(7)-)-methyltransferase non-catalytic subunit)
- npp-13 (Nuclear pore protein)
- sod-3 (Superoxide dismutase)
- tdc-1 (Tyrosine decarboxylase)
- gpx-7 (Glutathione peroxidase)
- npp-2 (Nuclear pore complex protein Nup85)
- sod-2 (Superoxide dismutase)
- ctns-1 (Cystinosin homolog)
- paf-1 (1-alkyl-2-acetylglycerophosphocholine esterase)
- F59A2.5 (L antigen family member 3)
- nep-1 (Neprilysin-1)
- trp-1 (Transient receptor ion channel domain-containing protein;Transient-receptor-potential-like protein)
- gpx-6 (Glutathione peroxidase)
- F53E2.2 (Actin-depolymerizing factor 1)
- Y48C3A.18 (Threonylcarbamoyl-AMP synthase)
- gpx-2 (Glutathione peroxidase;Glutathione peroxidase 2)
- T06A4.1 (Peptidase M14 domain-containing protein;Zinc carboxypeptidase A 1)
- epi-1 (Laminin-like protein epi-1)
- spl-3 (sphinganine-1-phosphate aldolase)
- unc-8 (Degenerin unc-8)
- dgk-2 (DAGKc domain-containing protein;Diacylglycerol kinase)
- rhi-1 (putative rho GDP-dissociation inhibitor)

Disease: nephrosis
A proteinuria that is characterized by the leaking of blood protein into the urine, swelling or edema, and degenerative lesions without inflammation.
Identifier: DOID:2527
Synonyms: nephroses
Parent terms: is a proteinuria
Child terms with annotated genes: hypoparathyroidism-deafness-renal disease syndrome (1); Galloway-Mowat syndrome (8); lipoid nephrosis (8); nephrotic syndrome (97)
